host-mediated perturbation of symbiont process
Gallus gallus, Gene Ontology annotations

The process in which an host alters or subverts a process in a symbiont organism. The symbiont is defined as the smaller of the organisms involved in a symbiotic interaction.

Identifier: GO:0051851
Synonyms: modulation by host of symbiont process
Parent terms: is a modulation of process of another organism
Child terms with annotated genes: host-mediated perturbation of viral process (42); host-mediated suppression of symbiont invasion (8); host-mediated modulation of intestinal microbiota composition (4)
Aspect: biological process
Evidence codes: IEA electronic annotation

Genes annotated directly (1):
- ST6GALNAC1 (ST6 N-acetylgalactosaminide alpha-2,6-sialyltransferase 1): involved in, IEA

Further genes annotated to more specific terms (52):
- A0A8V0ZER3
- A0A8V0ZS95
- CARD9 (caspase recruitment domain family member 9)
- CAV2 (caveolin 2)
- CCDC160 (coiled-coil domain containing 160)
- CCNK (cyclin K)
- CCNT1 (cyclin T1)
- CDC42 (cell division cycle 42)
- CDK9 (cyclin dependent kinase 9)
- CSF1R (colony stimulating factor 1 receptor)
- CTDP1 (CTD phosphatase subunit 1)
- EEA1 (early endosome antigen 1)
- EEF1A1 (eukaryotic translation elongation factor 1 alpha 1)
- EP300 (E1A binding protein p300)
- FASN (fatty acid synthase)
- FMR1 (Fragile X messenger ribonucleoprotein 1)
- GSN (gelsolin)
- HDAC1 (histone deacetylase 1)
- HSPA8 (heat shock protein family A (Hsp70) member 8)
- IGF2R (insulin like growth factor 2 receptor)
- INPP5K (inositol polyphosphate-5-phosphatase K)
- JUN (Jun proto-oncogene, AP-1 transcription factor subunit)
- LRRC15 (leucine rich repeat containing 15)
- LRRC19 (leucine rich repeat containing 19)
- MID2 (midline 2)
- NAPEPLD (N-acyl phosphatidylethanolamine phospholipase D)
- NUCKS1 (nuclear casein kinase and cyclin dependent kinase substrate 1)
- PAIP1 (poly(A) binding protein interacting protein 1)
- PARK2 (parkin RBR E3 ubiquitin protein ligase)
- PIK3C2G (phosphatidylinositol-4-phosphate 3-kinase catalytic subunit type 2 gamma)
- PTX3 (pentraxin 3)
- RAB7L1 (RAB7, member RAS oncogene family-like 1)
- REST (RE1 silencing transcription factor)
- ROCK2 (Rho associated coiled-coil containing protein kinase 2)
- SMARCA4 (SWI/SNF related, matrix associated, actin dependent regulator of chromatin, subfamily a, member 4)
- SMARCB1 (SWI/SNF related, matrix associated, actin dependent regulator of chromatin, subfamily b, member 1)
- SMC6 (structural maintenance of chromosomes 6)
- SNW1 (SNW domain containing 1)
- STOM (stomatin)
- TARDBP (TAR DNA binding protein)
- TBC1D20 (TBC1 domain family member 20)
- TF (transferrin (ovotransferrin))
- TFAP4 (transcription factor AP-4)
- TMEFF1 (transmembrane protein with EGF-like and two follistatin-like domains 1)
- TRIM25 (tripartite motif containing 25)
- TRIM8 (tripartite motif containing 8)
- YTHDC2 (YTH domain containing 2)
- ZBED1 (zinc finger BED-type containing 1)
- ZC3H12A (zinc finger CCCH-type containing 12A)
- ZDHHC9 (zinc finger DHHC-type containing 9)
- ZFYVE1 (zinc finger FYVE-type containing 1)
- ZNF639 (zinc finger protein 639)
